# Decreased B-2 B Cell Number MP:0008207

Organism: Mus musculus
Source: Enrichr library MGI Mammalian Phenotype Level 4 2024
Set type: genes associated with a phenotype
Resource: http://www.informatics.jax.org/

Genes (31):
- Arid3a (AT-rich interaction domain 3A)
- Cd72 (CD72 antigen)
- Sppl2a (signal peptide peptidase like 2A)
- Tnip1 (TNFAIP3 interacting protein 1)
- Rorc (RAR-related orphan receptor gamma)
- Plcg2 (phospholipase C, gamma 2)
- Mir150 (microRNA 150)
- Ptpn6 (protein tyrosine phosphatase, non-receptor type 6)
- Jak3 (Janus kinase 3)
- Xrcc5 (X-ray repair complementing 5)
- Map3k14 (mitogen-activated protein kinase kinase kinase 14)
- Ptprc (protein tyrosine phosphatase receptor type C)
- Siglecg (sialic acid binding Ig-like lectin G)
- Ebf1 (early B cell factor 1)
- Pik3r1 (phosphoinositide-3-kinase regulatory subunit 1)
- Tg (thyroglobulin)
- Duoxa2 (dual oxidase maturation factor 2)
- Atp11c (ATPase, class VI, type 11C)
- Tmem127 (transmembrane protein 127)
- Pfdn1 (prefoldin 1)
- Nfkbia (nuclear factor of kappa light polypeptide gene enhancer in B cells inhibitor, alpha)
- Pepd (peptidase D)
- Tnfrsf13c (tumor necrosis factor receptor superfamily, member 13c)
- Cd22 (CD22 antigen)
- Pnp (purine-nucleoside phosphorylase)
- Stk4 (serine/threonine kinase 4)
- Nfkb2 (nuclear factor of kappa light polypeptide gene enhancer in B cells 2, p49/p100)
- Bach2 (BTB and CNC homology, basic leucine zipper transcription factor 2)
- THUMPD3-AS1
- Pik3cd (phosphatidylinositol-4,5-bisphosphate 3-kinase catalytic subunit delta)
- Abcg8 (ATP binding cassette subfamily G member 8)
